Kleisins
Homo sapiens, HGNC gene groups

References: PMID:12667442.

Identifier: HGNC group 1451

Members (4):
NCAPH RAD21 RAD21L1 REC8
